GO term: C-C chemokine receptor activity
Species: Gallus gallus
Database: Gene Ontology annotations
Description: Combining with a C-C chemokine and transmitting the signal from one side of the membrane to the other to initiate a change in cell activity. C-C chemokines do not have an amino acid between the first two cysteines of the characteristic four-cysteine motif.
Identifier: GO:0016493
Parent terms: is a chemokine receptor activity
Aspect: molecular function
Evidence codes: IBA biological aspect of ancestor; IEA electronic annotation

Genes annotated directly (4):
- CCR7 (C-C motif chemokine receptor 7): enables, IEA
- CCR9 (C-C motif chemokine receptor 9): enables, IBA; IEA
- E1BVU0: enables, IEA
- GPR75 (G protein-coupled receptor 75): enables, IBA; IEA

Genes annotated directly: enables, IBA (6):
- ACKR4 (atypical chemokine receptor 4)
- CCR8L (C-C chemokine receptor 8 like)
- CXCR4 (C-X-C motif chemokine receptor 4)
- CXCR5 (C-X-C motif chemokine receptor 5)
- CXCRL (C-X-C motif chemokine receptor-like)
- XCR1 (X-C motif chemokine receptor 1)

Genes annotated directly: enables, IEA; IBA (4):
- CCR2 (C-C motif chemokine receptor 2)
- CCR4 (C-C motif chemokine receptor 4)
- CCR5 (C-C motif chemokine receptor 5)
- A0A8V0ZI85
